GO term: deoxyhypusine monooxygenase activity
Species: Arabidopsis thaliana
Database: Gene Ontology annotations
Description: Catalysis of the reaction: protein N6-(4-aminobutyl)-L-lysine + donor-H2 + O2 = protein N6-((R)-4-amino-2-hydroxybutyl)-L-lysine + acceptor + H2O.
Identifier: GO:0019135
Synonyms: deoxyhypusine hydroxylase activity
Parent terms: is a monooxygenase activity; is a oxidoreductase activity, acting on paired donors, with incorporation or reduction of molecular oxygen; is a catalytic activity, acting on a protein
Aspect: molecular function
Evidence codes: IEA electronic annotation; ISS sequence or structural similarity

Genes annotated directly (1):
- AT3G58180 (ARM repeat superfamily protein): enables, IEA; ISS
